Organism: Drosophila melanogaster
Source: Gene Ontology annotations
Aspect: biological process
Further genes annotated only to more specific terms: 352
Evidence codes: IBA biological aspect of ancestor; IEA electronic annotation

Genes annotated directly (2):
- HSPC300: involved in, IBA
- Gas8 (Growth arrest specific protein 8): involved in, IEA

GO term: cell motility
Any process involved in the controlled self-propelled movement of a cell that results in translocation of the cell from one place to another.
Identifier: GO:0048870
Synonyms: cell locomotion; movement of a cell
Parent terms: is a cellular process
Child terms with annotated genes: cilium or flagellum-dependent cell motility (80); cell migration (274); sperm motility (63)
